Hyperaldosteronism familial type 2
Homo sapiens, Enrichr library Rare Diseases GeneRIF ARCHS4 Predictions

Set type: genes associated with a disease
Resource: https://www.ncbi.nlm.nih.gov/gene/about-generif

Genes (200):
CYP17A1, PEX5, ARF3, NR5A1, TNS3, MLEC, AIF1L, STAR, CYS1, SPTBN2, CLCNKA, BTBD2, SCAF1, OBSL1, TNXA, HNRNPUL1, SLC22A6, TIMP2, CCAR2, CIC, BSG, PIP5K1C, CLCN7, INPPL1, PLXNB3,
AP3D1, GLUD1, ARHGEF17, APP, ATP1A1, PTPA, NID1, MIOX, SELENON, USP5, AQP1, NCOR2, ZC3H7B, NLGN2, CDC42BPB, LAMB2, C4B, SPTBN1, SEPTIN2, DAG1, PTGER3, FBXL19, MAZ, EFHD1, TNPO2,
ABL1, ATRN, RAD23B, TMEM72, GAA, AOX1, TSPAN9, EIF4G1, CLCNKB, PTPN23, TNS1, TNS2, ARHGAP35, USP19, NUCB1, PAX2, CTNNA1, ATP6V0A4, SLC4A2, ZSWIM8, WDR6, CLCN5, TTYH3, CYP21A2, PRR12,
DDB1, AC009336.19, ALDH4A1, LLGL1, ARFGAP1, KLC2, SLC34A1, NACC2, CTDSP2, UMOD, SORBS3, NPHS2, CNOT12, MTA1, MTSS2, TBC1D16, CDH16, CARM1, LRP1, ERF, BHMT, MST1L, DVL3, PRKACA, TRIM28,
CLPTM1, GRINA, INTS1, ARHGEF11, AVPR1A, SLC39A7, YAP1, NFE2L1, GNB2, PKHD1, NUMA1, HDLBP, MTCL2, CENPB, SLC13A3, RANBP3L, SORT1, GTF2I, ATN1, TOM1L2, SKI, PTMS, CTIF, COL18A1, TFCP2L1,
SLC22A2, FAM168A, PLEKHM2, CRTAP, MPRIP, PRPF8, ATXN7L3, SBF1, MINK1, ACAP3, CLUH, ANKRD52, SMG5, EEF2, PCNX3, PRRC2A, GTF3C1, AQP2, SREBF2, LZTS2, PRRC2B, FKBP10, WDR72, UBA1, MEGF8,
NEURL4, SLC12A1, DAB2IP, SH3PXD2B, NDST1, GASK1B, COBLL1, EGF, RAB5B, NACC1, UPF1, RAP1GAP, CERS2, SLC22A12, GNS, KHSRP, PLCG1, KCNJ16, CD81, GPR107, KCNJ1, C7, TAOK2, GNB1, DAZAP1,
MLLT1, RUSF1, TBC1D9B, BAG6, CLIP2, PTH1R, SLC60A1, AGAP3, MAP4, KL, SLC22A8, GANAB, AKT1, SIN3B, PTPRS, PLXNB2, APH1A, GATM, FAM120A, HS6ST1, HSD3B2, STRN4, FAM168B, NAT8, ADD1
